Signature: Lung_Yabuki07_60genes
Species: Homo sapiens
Database: GeneSigDB
Description: Table 3. Genes with highly increased and decreased expression in drug-resistant cell line NCI-H460/PTX250 relative to parental NCI-H460
Tissue: Lung
Study organism: Human
Platform: affy_U133Plus2
Source paper: PMID 17284363, Table31

Genes (55):
AADAC, ABCB1, ADAM22, ADARB1, ALDH1A1, ANXA8L1, C5AR1, CBLN2, CLTRN, COL6A3, CPA2, CTNND2, CXCL5, DEFB1, DIAPH2, DMD, DOCK4, ENPP2, GJA5, GPM6B, JCAD, KRT4, LOXL1, LRATD2, MMP1,
MMP10, MYRIP, NR2F1, NR3C2, NRP1, PAPPA, PCDH7, PDE10A, PLA2G7, PPEF1, PTX3, QPCT, RBM20, RTN1, RUNDC3B, SCARA5, SERPINB11, SERPIND1, SH2D2A, SLC25A40, SLC38A5, SOCS3, SOX5, SPOCK1, SUCNR1,
TESC, TFPI2, TMEM243, TSPAN12, VCAN
